Gene set: mir185
Organism: Homo sapiens
Source: Harmonizome dataset GeneRIF Biological Term Annotations
Set type: biological term
Association: gene-biological term associations from literature-supported statements describing functions of genes
Measurement: association by literature curation

Genes (20):
- DNMT1 (DNA methyltransferase 1)
- LRRC4 (leucine rich repeat containing 4)
- PTEN (phosphatase and tensin homolog)
- MZB1 (marginal zone B and B1 cell specific protein)
- AR (androgen receptor)
- ATR (ATR checkpoint kinase)
- EPHB2 (EPH receptor B2)
- CDC42 (cell division cycle 42)
- MIR133B (microRNA 133b)
- SIX1 (SIX homeobox 1)
- SEPHS2 (selenophosphate synthetase 2)
- MIR342 (microRNA 342)
- MIR223 (microRNA 223)
- RHOA (ras homolog family member A)
- AKT1 (AKT serine/threonine kinase 1)
- MIR152 (microRNA 152)
- MIR96 (microRNA 96)
- MIR107 (microRNA 107)
- GPX2 (glutathione peroxidase 2)
- MIR185 (microRNA 185)
